Organism: Homo sapiens
Source: Harmonizome dataset DISEASES Text-mining Gene-Disease Association Evidence Scores
Set type: disease
Association: gene-disease associations from automated text-mining of biomedical literature
Measurement: association by text-mining

Genes (40):
- MLANA (melan-A)
- TFE3 (transcription factor binding to IGHM enhancer 3)
- CALD1 (caldesmon 1)
- MITF (melanocyte inducing transcription factor)
- TSC2 (TSC complex subunit 2)
- MTOR (mechanistic target of rapamycin kinase)
- RHEB (Ras homolog, mTORC1 binding)
- CTSK (cathepsin K)
- TYR (tyrosinase)
- CD34 (CD34 molecule)
- RPS6KB1 (ribosomal protein S6 kinase B1)
- EWSR1 (EWS RNA binding protein 1)
- RREB1 (ras responsive element binding protein 1)
- RPS6KB2 (ribosomal protein S6 kinase B2)
- PMEL (premelanosome protein)
- PAX8 (paired box 8)
- SYP (synaptophysin)
- PRCC (proline rich mitotic checkpoint control factor)
- PGR (progesterone receptor)
- CD68 (CD68 molecule)
- ENO2 (enolase 2)
- CLTC (clathrin heavy chain)
- SOX10 (SRY-box transcription factor 10)
- PAX2 (paired box 2)
- CCND1 (cyclin D1)
- SMUG1 (single-strand-selective monofunctional uracil-DNA glycosylase 1)
- ANO1 (anoctamin 1)
- NONO (non-POU domain containing octamer binding)
- TYRP1 (tyrosinase related protein 1)
- S100P (S100 calcium binding protein P)
- TSC1 (TSC complex subunit 1)
- AMD1 (adenosylmethionine decarboxylase 1)
- SMARCB1 (SWI/SNF related BAF chromatin remodeling complex subunit B1)
- ASPSCR1 (ASPSCR1 tether for SLC2A4, UBX domain containing)
- AMACR (alpha-methylacyl-CoA racemase)
- HNF1B (HNF1 homeobox B)
- GPC3 (glypican 3)
- KITLG (KIT ligand)
- MYOG (myogenin)
- KIT (KIT proto-oncogene, receptor tyrosine kinase)

Gene list: perivascular epithelioid cell tumor
